# CHEMBL1762473

Organism: Homo sapiens
Source: Probes & Drugs

Targets (4):
- CYP2D6 (cytochrome P450 family 2 subfamily D member 6 (gene/pseudogene)): biochemical pActivity 6.4
- NOS2 (nitric oxide synthase 2): biochemical pActivity 8.4; cellular pActivity 6.05
- SLC6A2 (solute carrier family 6 member 2): biochemical pActivity 4.82
- SLC6A4 (solute carrier family 6 member 4): biochemical pActivity 5.68
